The retinoid cycle in cones (daylight vision)
Rattus norvegicus, Reactome, Enrichment Map gene sets

Identifier: R-RNO-2187335.1
Note: members projected from human orthologs

Genes (6):
- Awat2 (acyl-CoA wax alcohol acyltransferase 2)
- Dhrs3 (dehydrogenase/reductase 3)
- Opn1mw (opsin 1, medium wave sensitive)
- Opn1sw (opsin 1, short wave sensitive)
- Rbp3 (retinol binding protein 3)
- Rlbp1 (retinaldehyde binding protein 1)
